Organism: Homo sapiens
Source: Enrichr library Orphanet Augmented 2021
Set type: genes associated with a disease
Resource: http://www.orphadata.org/

Genes (101):
DIS3, RIF1, NUP133, ZZZ3, ZNF770, FXR1, POLR2B, HNRNPC, NAA15, HAUS6, TPR, PHF14, CKAP5, HNRNPU, NUDT21, PHF6, SUPT16H, HACE1, G3BP2, CDC5L, CEP78, U2SURP, MATR3, RPRD1A, SKIC3,
CLASP2, DHX9, LARS1, RBBP4, CAND1, CCP110, ZC3H14, XPO1, CTDSPL2, DHX15, PHIP, HNRNPDL, RLIM, LRPPRC, CEP290, DHX36, SMARCA5, ZMYM4, CEP97, PAXBP1, BCLAF1, NAA25, OPA1, NCBP1, PTBP2,
CPSF6, PUM1, EXOC5, ZMYM2, PDS5A, TCERG1, IPO5, UBA2, PANK3, DNM1L, SLC39A10, LRRC40, HLTF, ARPP19, BDP1, RBMX, PRPF40A, CEP57, RABEP1, ICE2, SLC30A9, SMARCAD1, ZNF638, MIB1, IREB2,
ZNF644, MTREX, INTS2, HBS1L, SET, ZNF146, UBE3A, USP37, PDS5B, PCM1, ZNF678, HNRNPR, TNPO1, CHML, TOP2B, G2E3, SRSF10, ZNF286A, NUCKS1, RANBP2, CAPRIN1, TP53BP1, AQR, ZFR, NAE1,
KRR1

Set: Vocal cord and pharyngeal distal myopathy ORPHA:600
